# NONHSAG007973

Organism: Homo sapiens
Source: miEAA, NPInter mature

microRNAs (4):
- hsa-miR-299-3p
- hsa-miR-338-3p
- hsa-miR-485-3p
- hsa-miR-6884-5p
